# EFNB1

Organism: Homo sapiens
Source: miEAA, NPInter mature

microRNAs (10):
- hsa-miR-361-3p
- hsa-miR-1226-3p
- hsa-miR-1184
- hsa-miR-92a-2-5p
- hsa-miR-1306-3p
- hsa-miR-1205
- hsa-miR-2355-5p
- hsa-miR-1285-3p
- hsa-miR-4269
- hsa-miR-612
